Organism: Mus musculus
Source: Gene Ontology annotations
Aspect: molecular function
Evidence codes: IBA biological aspect of ancestor; IDA direct assay

Genes annotated directly (1):
- Zng1 (Zn regulated GTPase metalloprotein activator 1): enables, IDA (part of protein maturation; has input Metap1) PMID:35584702; IBA

GO term: zinc chaperone activity
Binding to and delivering zinc ions to a target protein.
Identifier: GO:0140827
Synonyms: zinc carrier activity
Parent terms: is a metallochaperone activity
